mesodermal cell
Danio rerio, Alliance of Genome Resources curated wild-type expression

A cell of the middle germ layer of the embryo.

Identifier: ZFA:0009138
Synonyms: mesoblast; mesoderm cell
Parent terms: is a anatomical entity; is a cell; part of mesoderm
Child terms with annotated genes: embryonic blood vessel endothelial progenitor cell (3)
Aspect: zebrafish anatomy

Genes expressed here (2):
- nhsl1b (NHS-like 1b): (Gastrula:75%-epiboly, RNA in situ) PMID:40021913
- tal1 (T-cell acute lymphocytic leukemia 1): (Segmentation:10-13 somites, RNA in situ) PMID:25665164

Further genes annotated to more specific terms (3):
- etsrp (ETS1-related protein)
- cdh5 (cadherin 5)
- kdrl (kinase insert domain receptor like)
